Organism: Homo sapiens
Source: Alliance of Genome Resources disease annotations
Evidence codes: IAGP association of genotype and phenotype; IEA electronic annotation; IEP expression pattern

Associated genes (6):
- CYB5A (cytochrome b5 type A): marker, IEP PMID:7451647 | implicated, IAGP PMID:2107882; IAGP PMID:18343696
- CYB5R1 (cytochrome b5 reductase 1): implicated via orthology, IEA based on T05H4.4 (Cel)
- CYB5R2 (cytochrome b5 reductase 2): implicated via orthology, IEA based on T05H4.4 (Cel)
- CYB5R3 (cytochrome b5 reductase 3): implicated via orthology, IEA based on T05H4.4 (Cel) | implicated, IAGP PMID:11295830; IAGP PMID:21349748; IAGP
- HBA1 (hemoglobin subunit alpha 1): implicated, IAGP
- HBB (hemoglobin subunit beta): implicated, IAGP

Disease: methemoglobinemia
The presence of methemoglobin in the blood, resulting in cyanosis. A small amount of methemoglobin is present in the blood normally, but injury or toxic agents convert a larger proportion of hemoglobin into methemoglobin, which does not function reversibly as an oxygen carrier. Methemoglobinemia may be due to a defect in the enzyme NADH methemoglobin reductase (an autosomal recessive trait) or to an abnormality in hemoglobin M (an autosomal dominant trait). (Dorland, 27th ed)
Identifier: DOID:10783
Synonyms: methemoglobinemias
Parent terms: is a hemoglobinopathy
Child terms with annotated genes: methemoglobinemia and ambiguous genitalia (1)
